tumor necrosis factor receptor binding
Drosophila melanogaster, Gene Ontology annotations

Binding to a tumor necrosis factor receptor.

Identifier: GO:0005164
Synonyms: TNF receptor binding
Parent terms: is a tumor necrosis factor receptor superfamily binding
Aspect: molecular function
Evidence codes: IEA electronic annotation

Genes annotated directly (2):
- egr (eiger): enables, IEA
- Traf6 (TNF-receptor-associated factor 6): enables, IEA
